# STAT6 (signal transducer and activator of transcription 6)

Organism: Homo sapiens
Source: UniBind robust binding sites
Method: ChIP-seq peaks with a well-placed motif match, within 1000 bases of a transcription start site; from most of the collection's experiments

Genes with a site, most supported first (612):
TNFRSF14 ENSG00000238164 ENSG00000270330 RNA5SP41 ENSG00000231978 ID3 SH3BGRL3 RPS6KA1 FGR LAPTM5 TRAPPC3 AL591845.1 MACF1 BTBD19 GPBP1L1 MIR4422HG LINC01359 AL357078.2 MIR1262 AC099670.3 EXTL2 AC104506.1 CHI3L2 PTPN22 RNVU1-2
MIR6077 RPRD2 SNX27 RAB13 ENSG00000285641 TPM3 UBAP2L LTAP1 ADAR SLC50A1 MIR555 ARHGEF2 SEMA4A OR10AA1P IFI16 AIM2 ENSG00000196266 SLAMF8 ENSG00000290105 PEA15 SLAMF1 FCRLB MIR488 ENSG00000289573 SMG7
SMG7-AS1 NCF2 NIBAN1 CHI3L1 ZC3H11A ZBED6 AC244034.2 MIR29B2 MIR29C MIR215 MIR194-1 AL359979.1 MIR4427 ENSG00000258082 MIR1537 MIR3916 RNU6-163P CAMK1D ENSG00000289395 MIR938 LOC105376478 ENSG00000289898 ENSG00000237797 CREM ZNF33A
ENSG00000230555 ZNF487 RTKN2 LOC124902436 STAMBPL1 MIR146B RNU6-1231P GSTO1 FGFR2 ENSG00000288757 ENSG00000289039 ENSG00000289633 ENSG00000289568 DENND5A MIR4694 CD59 ENSG00000255443 DGKZ MIR5582 FAM111A MS4A6A SLC15A3 TTC9C SLC3A2 SNHG1
SNORD25 SNORD27 SNORD26 EHD1 BATF2 LRFN4 KDM2A POLD4 ENSG00000255539 MIR3165 LOC100421622 LINC02757 PICALM CTSC LOC101929174 Y_RNA ENSG00000287245 BTG4 MIR34C MIR34B AP000757.2 JAML BCL9L ENSG00000289391 MIR100
MIR4493 NINJ2 WNT5B LTBR GAPDH C1RL C1RL-AS1 CD163 CLEC4A ZNF705A ENSG00000288954 OLR1 MIR3974 RN7SL38P IRAG2 ENSG00000276058 AC008083.2 AC121338.1 ATF1 AC008121.2 SLC11A2 ACVRL1 ESPL1 RAB5B STAT2
MIRLET7IHG AC048341.2 TMBIM4 ENSG00000228144 KRR1 ENSG00000258224 LINC02404 ENSG00000257221 SDSL SPATA13-AS1 ALOX5AP BRCA2 ZAR1L MIR5006 CYSLTR2 MIR16-1 ENSG00000274878 MIR15A MIR5693 MIR17HG MIR92A1 MIR20A MIR18A MIR19A MIR19B1
MIR17 ENSG00000285448 TNFSF13B ENSG00000289010 AL442128.2 LAMP1 TEP1 HNRNPC MIR4307 MIR4503 ENSG00000214900 MIR4308 LINC03033 LINC01303 MIR4706 SNORD56B LOC100422493 FLVCR2 LINC02321 AL135818.1 MIR654 MIR300 MIR376C MIR376B MIR376A2
MIR376A1 AL118558.3 ENSG00000289482 TRIM69 MIR147B MIR628 ENSG00000289948 ENSG00000273721 SNX1 CIAO2A AC069368.2 SMAD3 CALML4 ENSG00000289998 MIR630 ADPGK ADPGK-AS1 RN7SL346P SOCS1 ENSG00000262703 TBX6 ITGAM ENSG00000289930 AC023813.1 LINC00919
LINC02180 AC099524.1 SNAI3 RNF166 VPS9D1 SPAG7 SCIMP CLEC10A TNFSF13 AC016876.3 CYB5D1 NAA38 PER1 GAS7 ENSG00000230647 MAP2K3 WSB1 MIR4522 PIPOX RHOT1 RFFL MIR4734 AC006449.6 RNA5SP441 LRRC46
MRPL10 MIR6129 CUEDC1 RNU1-108P BRIP1 C17orf58 MAP2K6 ENSG00000267653 CD300H NUP85 H3-3B UNK MIR4738 UBALD2 TK1 AFMID AC130371.1 ENSG00000288807 ENSG00000265316 MIR4317 MIR320C1 MIR302F ENSG00000265888 MIR3975 MIR4320
MIR4529 NEDD4L ENSG00000278971 ENSG00000279753 GNA15-DT LRG1 ENSG00000267385 C3 ICAM1 MIR4748 ACP5 MIR181D MIR181C PKN1 TPM4 GDF15 ELL FFAR1 ENSG00000288731 ENSG00000289246 SPINT2 ZNF546 B9D2 TMEM91 AC243960.3
ENSG00000289298 RPS19 ENSG00000290609 ENSG00000278999 ODAD1 AP2A1 IL4I1 VRK3 ZNF473 ENSG00000267990 ENSG00000268711 SIGLEC12 MIR643 MIR1323 NLRP12 LAIR1 AC104695.3 QPCT ENSG00000285925 PIRAT1 MIR217 MIR216B ENSG00000228590 LINC01800 PLEK
ENSG00000203395 ARHGAP25 RPS6P3 ENSG00000281162 ENSG00000289167 MIR4772 AC108868.1 IL1RN RNU4ATAC ENSG00000265451 NR4A2 ACVR1 AC008063.2 GCA DHRS9 MFSD6 STAT4-AS1 CFLAR-AS1 CASP10 ENSG00000223725 RPL9P14 TNP1 DIRC3 DOCK10 ENSG00000290097
SP110 GPR55 AC012507.3 FAM110A SIRPB2 SIRPB1 LOC100289473 RASSF2 MIR3192 LINC00656 MIR3646 CD40 RNU6-919P PELATON CASS4 TPD52L2 ENSG00000268858 MIRLET7C MIR99A MIR155 ENSG00000237138 IFNAR1 ENSG00000289238 IFNGR2 ENSG00000289939
KCNE1 MIR802 ENSG00000289445 ABCG1 TRPM2 USP18 ENSG00000289564 MIR5571 MIR5739 XBP1 ENSG00000289888 RNU6-1128P APOL6 NCF4 CSF2RB KCTD17 MRTFA PARVB LOC124906209 PPARG ENSG00000228242 ENSG00000290044 PLCL2 MIR3714 AZI2
ZCWPW2 AC099541.1 C3orf86P FLT1P1 AC096920.1 CISH MAPKAPK3 CACNA1D MIR3938 MITF MIR1284 LINC00877 NXPE3 MYH15 CD200R1 MIR5002 ENSG00000239503 ENSG00000289351 TMCC1 NUDT16L2P NUDT16-DT ENSG00000214288 GYG1 RNF13 P2RY12
MIR16-2 MIR15B ABCC5-AS1 BCL6 ENSG00000289331 ENSG00000290021 MIR4798 KLF17P2 MIR4275 TLR6 RHOH ENSG00000250906 UTP3 ANTXR2 ENSG00000250826 SLC39A8 NFKB1 AF213884.3 MANBA BDH2 ALPK1 TNIP3 MIR4799 TMEM131L AC106865.2
MIR6082 ACSL1 MIR3945HG MIR3945 ENSG00000280251 MARCHF6 TARS1 ENSG00000249572 FYB1 ENSG00000289540 AC008875.3 MIR449A MIR449B ENSG00000251435 AC008937.1 GPBP1 ENSG00000242602 MIR4804 HEXB ENSG00000249372 LHFPL2 ENSG00000250362 SLC22A4 TH2LCRR CD14
NR3C1 ENSG00000249881 ENSG00000289970 MAT2B MIR103A1 MIR103B1 LOC100128059 CREBRF HK3 ZNF354B MGAT1 MIR4645 FARS2-AS2 ADTRP GFOD1 MIR4639 CMAHP LINC02569 TUBB FLOT1 ENSG00000272273 RN7SL353P ABHD16A PSMB8-AS1 PSMB8
PSMB9 ENSG00000237398 CDKN1A MIR4462 RNU6-643P ENSG00000231881 SNX14 RNA5SP211 ENSG00000289925 LAMA2 L3MBTL3 VNN3P MIR3662 IFNGR1 ENSG00000218499 MIR3145 AL138916.1 ESR1 ENSG00000217085 IPCEF1 MIR3692 AC006482.1 MIR550A1 MIR550B1 GPR141
ENSG00000290149 TRGJP2 TRGJP1 MRPS24 ENSG00000232418 CCL26 POR FGL2 ABCB4 ENSG00000228393 AC005050.3 MIR29B1 MIR29A ZC3HAV1 MIR4659A MIR4659B MIR597 ENSG00000254054 PDLIM2 CHILL1 ERLIN2 LOC102723701 AC009630.2 ENSG00000290028 CHCHD7
SDCBP MIR2052 LOC105375924 ENSG00000289242 CA13 ENSG00000258256 OTUD6B OTUD6B-AS1 MIR4661 AC068189.1 CFAP418 ENSG00000253320 ZHX2 AC016405.2 ENSG00000272384 MIR1205 MIR1207 PVT1 TMEM71 AC107375.1 MIR1302-7 SPATC1 EXOSC4 AC109322.1 ENSG00000290230
PDCD1LG2 MIR3152 MIR31 MIR873 LINC01504 ZFAND5 ENSG00000288865 LOC100133316 NAA35 MIR3153 MIRLET7D TLR4 ENSG00000285082 MIR147A GSN RABEPK AL356309.2 SH2D3C AL360268.1 SLC25A25 RALGDS CARD9 ENSG00000289701 CSF2RA MIR4768
CASK GPR82 CFP MIR223 RLIM MIR384 MIR4328 MIR448 MIR450A1 MIR450A2 MIR450B MIR513C
